cajal
Homo sapiens, Harmonizome dataset GeneRIF Biological Term Annotations

Set type: biological term
Association: gene-biological term associations from literature-supported statements describing functions of genes
Measurement: association by literature curation

Genes (32):
- ACP6 (acid phosphatase 6, lysophosphatidic)
- ANO1 (anoctamin 1)
- CASP8AP2 (caspase 8 associated protein 2)
- CD38 (CD38 molecule)
- COIL (coilin)
- ETV1 (ETS variant transcription factor 1)
- FMR1 (fragile X messenger ribonucleoprotein 1)
- FUS (FUS DNA/RNA binding protein)
- GEMIN5 (gem nuclear organelle associated protein 5)
- HMOX2 (heme oxygenase 2)
- INTS4 (integrator complex subunit 4)
- KIT (KIT proto-oncogene, receptor tyrosine kinase)
- LSG1 (large 60S subunit nuclear export GTPase 1)
- NOLC1 (nucleolar and coiled-body phosphoprotein 1)
- NTSR1 (neurotensin receptor 1)
- PDGFRA (platelet derived growth factor receptor alpha)
- PIAS4 (protein inhibitor of activated STAT 4)
- PPP1CC (protein phosphatase 1 catalytic subunit gamma)
- PRPF31 (pre-mRNA processing factor 31)
- PSME3 (proteasome activator subunit 3)
- SART3 (spliceosome associated factor 3, U4/U6 recycling protein)
- SMN1 (survival of motor neuron 1, telomeric)
- SNRPB (small nuclear ribonucleoprotein polypeptides B and B1)
- SNRPD1 (small nuclear ribonucleoprotein D1 polypeptide)
- SNU13 (small nuclear ribonucleoprotein 13)
- TERC (telomerase RNA component)
- TERT (telomerase reverse transcriptase)
- TRPM7 (transient receptor potential cation channel subfamily M member 7)
- TSPYL2 (TSPY like 2)
- UBL5 (ubiquitin like 5)
- VRK1 (VRK serine/threonine kinase 1)
- WRAP53 (WD repeat containing antisense to TP53)
